Organism: Homo sapiens
Source: miEAA, miRTarBase mature

microRNAs (32):
hsa-miR-3120-5p hsa-miR-6888-3p hsa-miR-520h hsa-miR-452-3p hsa-miR-526b-3p hsa-miR-93-5p hsa-miR-20b-5p hsa-miR-4795-5p hsa-miR-4775 hsa-miR-548ap-3p hsa-miR-519e-3p hsa-miR-20a-5p hsa-miR-106a-5p hsa-miR-497-3p hsa-miR-548t-3p hsa-miR-6891-3p hsa-miR-106b-5p hsa-miR-17-5p hsa-miR-590-3p hsa-miR-8485 hsa-miR-33b-3p hsa-miR-93-3p hsa-miR-153-5p hsa-miR-3616-5p hsa-miR-573
hsa-miR-548aa hsa-miR-515-3p hsa-miR-519d-3p hsa-miR-455-5p hsa-miR-520g-3p hsa-miR-6072 hsa-miR-1250-3p

microRNA set: PIWIL2
